# collagen type VI trimer

Organism: Canis lupus familiaris
Source: Gene Ontology annotations
Aspect: cellular component
Evidence codes: IEA electronic annotation

A collagen heterotrimer containing type VI alpha chains in alpha1(VI)alpha2(VI)alpha3(VI) trimers; type VI collagen triple helices associate to form beaded fibrils.

Genes annotated directly: part of, IEA (7):
- COL21A1 (collagen type XXI alpha 1 chain)
- COL6A1 (collagen type VI alpha 1 chain)
- COL6A2 (collagen type VI alpha 2 chain)
- COL6A3 (collagen type VI alpha 3 chain)
- COL6A5 (collagen type VI alpha 5 chain)
- COL6A6 (collagen type VI alpha 6 chain)
- LOC610614 (collagen alpha-4(VI) chain-like)

Identifier: GO:0005589
Parent terms: is a von-Willerbrand-factor-A-domain-rich collagen trimer; is a extracellular protein-containing complex; part of collagen beaded filament
